Organism: Homo sapiens
Source: DisGeNET, all sources
Class: Mental or Behavioral Dysfunction

Score 0.1 to 0.3 (3):
BDNF SLC6A4 DPPA3

Score below 0.1, mostly text-mined (218):
NR3C1 COMT TPH1 HTR2A ANK3 MAOA CACNA1C SLC6A3 TPH2 FKBP5 GAD1 P2RX7 DISC1 GRK3 CD40 CHRNA7 DBT DNMT1 DPYSL2 DRD2 DRD4 ERBB4 GABRB2 GSTM1 GSTT1
NRG1 HTR1A HTR1B HTR2C MAOB MCF2 MTHFR NFKB1 P2RX1 P2RX3 P2RX4 P2RX5 P2RY1 P2RY2 TH VEGFA ARHGEF7 P2RX6 MTA2 BAG3 APBA3 CLOCK P2RX2 BRD1 SGSM3
ASCC1 MCPH1 ZNF804A DGKH P2RX5-TAX1BP3 H3P40 ADCY2 ADCYAP1 ADRA1A ADRA2B AKT1 ANGPT1 APBA2 APOE ARR3 AVP BCL2 BPI BRS3 CACNA1E CALB2 CAMK2A CASR CHRM2 CHRNA2
CMKLR1 CRH CRHR1 CRHR2 CRP CXADR ACE DDC EDNRA EGFR ENG ENPEP EYA1 F2R FGF9 FGFR2 FLNA G6PD GAD2 GCG GCH1 GFAP GLP1R GNAS GPC1
UTS2R MCHR1 GPR42 GRN GRIK2 GSTZ1 HDAC1 HDAC2 HIF1A HTR1D HTR3A ID2 IGFBP2 IL18 IMPA2 KCNQ2 KCNQ3 LDHA LEP FADS1 LPP MAS1 MAP3K10 NR3C2 MPST
NGF NHS NINJ2 NOS3 NOTCH3 NR4A2 OTSC1 OXTR PLCG1 PRKAR1A MAPK1 RELN PVALB RARA SCN4B SCN8A SCN9A CCL24 SLC1A2 SLC6A2 SLC16A1 SLC18A1 SLC18A2 SMARCA4 SPG7
SST SSTR4 VAMP7 TAC1 TERC THAS TSPAN8 VASP XBP1 SLC14A2 TAM MAD1L1 SYNJ1 WASF1 LPAR2 VAPA NRXN3 ZBED4 NR1I3 IL18BP TRIM13 CACNG2 CAP2 PDLIM5 CXCR6
WASF3 PDE10A RAB40B SHANK2 SYNE1 SIRT1 TENM4 INTU HPGDS MCAT REM1 ZDHHC8 SHANK1 MZB1 NRN1 CDCA8 MSTO1 CHDH ACKR3 NIF3L1 NPAS3 ETNPPL MPPE1 EHMT1 LMAN2L
CACNA2D4 PRIMA1 KANK4 SERINC5 CEP85L NPSR1 MIR124-3 MIR30A MDD1 BDNF-AS CXADRP1 WASH6P ZGLP1 TAF9BP2 DIP WASHC1 LINC01672 STIN2-VNTR

Disease: Borderline Personality Disorder
UMLS: C0006012
